# nicotinate-nucleotide adenylyltransferase activity

Organism: Xenopus laevis
Source: Gene Ontology annotations
Aspect: molecular function
Evidence codes: IEA electronic annotation

Catalysis of the reaction: nicotinate beta-D-ribonucleotide + ATP + H+ = deamido-NAD+ + diphosphate.

Genes annotated directly (1):
- nmnat1.L (nicotinamide nucleotide adenylyltransferase 1 L homeolog): enables, IEA

Identifier: GO:0004515
Synonyms: ATP:nicotinate-nucleotide adenylyltransferase activity
Parent terms: is a adenylyltransferase activity
